IMP cyclohydrolase activity (GO:0003937)
Mus musculus, miEAA, GO Annotations indirect mature

microRNAs (3):
mmu-miR-1943-5p, mmu-miR-1952, mmu-miR-345-5p
